Breast_Hedenfalk01_176genes_BRCA
Homo sapiens, GeneSigDB

Consensus list of 176 genes discriminating BRCA1 and BRCA2 breast tumors Sorted by Gene Dendrogram Order 

Tissue: Breast
Study organism: Human
Platform: Custom cDNA Array
Source paper: PMID 11207349, Supp21

Genes (150):
MVP, PUM3, GCSH, POLR2F, PARD3, ENPP1, SLC35B1, FAH, CTNNB1, SNRPD1, TUT4, CSDE1, PFKP, PCNA, PPP1CB, STAM, ADSL, MAD2L1, OAZ1, SEPHS1, SIGMAR1, CTSK, ISCU, GABRP, HDAC3,
CBL, TMEM127, ATP6AP1, PXN, YES1, OGT, DEAF1, CD63, PDCD5, UBE2B, SLC43A3, CBX3, E2F3, CKS1B, PHYH, RPA3, FGFR4, SERBP1, NAA15, PDGFB, LETM1, DERA, ILF2, CTPS1, COMT,
IRF1, POM121, CCND1, COX6C, FOXM1, CDC123, GNA12, IKZF1, KRT8, TAF1, USP6NL, MPL, HMGN3, VLDLR, PSIP1, EPHB4, NUP93, CALM1, TOB1, EMC1, BTG3, FABP5, MCM7, ELAVL1, ATN1,
CDKN2C, ZNF22, THOC1, TUBGCP3, ERBB2, TUBB, YBX3, C17orf58, VAV3, IARS1, ITGB1BP1, PRSS23, GNAS, CCNA2, SF3A3, ACTR1A, MNAT1, ITGB8, CRAT, CUL2, CCNY, CTNNA1, MAPK1, CCN2, RSU1,
KDM1A, CDK4, GDI2, MTHFD1, ALCAM, SDHA, LURAP1L, SMAD2, SRSF4, C1GALT1, ZFP36L1, TSPAN31, GRB2, MSN, HP1BP3, GMPS, AGO2, GALE, DLL1, FKBP5, CXXC5, DPM1, CCT6A, CEP57, KIF5B,
XRCC6, DOCK7, PARP1, NCAPD3, CHEK1, LPIN1, ST13, CRYAB, MSH2, SPHAR, MSH6, ABCD3, GART, MED24, RAB9A, CREB1, LRPAP1, NUP155, SOD1, SMAD4, MLLT3, PRR29, COL9A3, DLGAP5, TP53BP2
